microRNA set: UUGGAGC
Species: Mus musculus
Database: miEAA, miRBase Seed family mature

microRNAs (1):
- mmu-miR-3057-5p
